VASCULAR SYSTEM
Homo sapiens, Enrichr library TISSUES Experimental 2025

Set type: genes or proteins expressed in a tissue or cell type
Resource: https://tissues.jensenlab.org/Search

Genes (421):
ABI1, ACTA2, ACTG1, ACTN1, ACTR1A, ACTR3, ADAM15, ADGRL4, ALDH1A1, ANXA1, ANXA2, ANXA5, ANXA6, AP2B1, AP2M1, APLP2, ARF4, ARL6IP1, ARL6IP5, ARPC5, ASPN, ATF4, ATF6, ATP5F1A, ATP5F1C,
ATP5F1E, ATRN, AZIN1, B2M, B4GALT4, BAG3, BGN, BMX, BZW1, C1QL3, CALD1, CALM1, CALM2, CALU, CAP1, CAPZA1, CAPZA2, CASP7, CAV1, CAVIN1, CCDC80, CCN2, CCNG1, CCNI2, CCT3,
CCT5, CCT7, CD164, CD44, CD55, CD59, CDC42, CDC50A, CDH5, CLIC1, CLIC4, CLTC, CNN2, COPB1, CORO1C, COXFA4, CRIM1, CS, CSDE1, CSH1, CSH2, CSNK1A1, CTNNA1, CTSB, CXCL6,
CXCL8, DBNL, DCN, DDX17, DDX24, DDX5, DNAJA1, DNAJB4, DNAJC5, DUSP6, DYNC1I2, DYNLL1, EAPP, ECE1, EEF1A1, EFEMP1, EIF1, EIF3C, EIF3D, EIF3E, EIF3L, EIF4A1, EIF4A2, EIF4B, EIF4G2,
ELOVL5, EMP1, ENG, ENO1, ESM1, EWSR1, EXOSC10, F2R, FAM170A, FGL2, FKBP10, FN1, FOS, FSCN1, FSTL1, FTH1, FTL, G3BP1, GAPDH, GARS1, GASK1B, GDI1, GDI2, GHITM, GJA1,
GLIPR1, GLMN, GLO1, GNAI3, GNG12, GNL2, GNPDA1, GORASP2, GOT2, GREM1, GRN, GSN, GULP1, HADHB, HDAC2, HDLBP, HEXB, HHIP, HIF1A, HLA-B, HMCN2, HMGA1, HMGB1, HNRNPF, HNRNPH1,
HNRNPK, HSP90AA1, HSP90AB1, HSP90B1, HSPA1A, HSPA8, HSPA9, HSPD1, HYOU1, IGFBP3, IGFBP7, IL1B, ISLR, IST1, ITGA5, ITGB1, KDELR2, KPNA2, KRT6A, LAMA4, LAPTM4A, LDHA, LGALS1, LMNA, LOX,
LY6G5B, MANEA, MANSC1, MAP1LC3B, MAPRE1, MAT2A, MBNL1, MCAM, MEAF6, MFAP5, MGP, MLLT11, MMADHC, MMP1, MMP2, MMRN1, MORF4L2, MVP, MYCBP2, MYL12A, MYL6, NACA, NAP1L1, NARS1, NDRG1,
NDUFS1, NFE2L2, NONO, NPM1, NQO1, NRP1, NUCB1, OAT, OGN, OS9, P4HA2, P4HB, PABPC1, PDCD6IP, PDIA3, PDIA6, PDLIM5, PEA15, PGAM4, PGK1, PKM, PLAT, PLK2, PLN, PLOD1,
PLOD3, PLPP3, PLS3, POSTN, POTEF, PPIA, PPM1G, PPP1CB, PPP2R1A, PPP3CA, PRDX1, PRKCSH, PRMT5, PRNP, PRSS23, PSMD1, PSME3, PTGS1, PTGS2, PTTG1IP, QARS1, RAB11A, RAB7A, RACK1, RAN,
RAP1B, RARS1, RBBP4, RBMX, RGS4, RGS5, RHOA, RHOB, RHOJ, RNF10, RPL10A, RPL11, RPL13A, RPL15, RPL18, RPL18A, RPL19, RPL21, RPL22, RPL23, RPL23A, RPL26, RPL27, RPL27A, RPL28,
RPL3, RPL30, RPL31, RPL32, RPL34, RPL35, RPL35A, RPL36A, RPL37, RPL37A, RPL38, RPL39, RPL4, RPL5, RPL6, RPL7A, RPL9, RPLP1, RPLP2, RPN1, RPS10, RPS11, RPS13, RPS14, RPS15A,
RPS17, RPS19, RPS2, RPS20, RPS23, RPS24, RPS25, RPS27, RPS27A, RPS29, RPS3, RPS3A, RPS4X, RPS6, RPS7, RPS8, RPSA, RTCB, RTN4, S100A6, SDCBP, SDF4, SEC23A, SEPTIN7, SERINC1,
SERINC3, SERP1, SERPINB2, SERPINE1, SERPINE2, SERPINH1, SFRP2, SFTPA2, SGK1, SH3BGRL, SHC1, SHROOM3, SKP1, SLC38A1, SLC38A2, SLC3A2, SLMAP, SMARCA5, SNAP23, SOD1, SPARC, SPARCL1, SPOCK1, SPOP, SRFBP1,
SRGN, SRSF1, SRSF3, SSR3, ST13, STC1, STMN2, STOM, SUMO2, SURF4, SYCP2, SYPL1, TACC1, TARDBP, TAX1BP1, TCF7L2, TFPI2, TGFBI, TGM2, THBS1, THUMPD1, TINAGL1, TKT, TM4SF1, TM9SF2,
TMBIM1, TMBIM6, TMED2, TMED4, TMEM135, TMEM263, TMSB10, TMSB15B, TMSB4X, TNFRSF1A, TNPO1, TP53, TPD52L2, TPT1, TRIM37, TUBA1A, TUBA1B, TUBB6, TUT1, TXNRD1, UBA3, UBA52, UBB, UBC, UBE2D3,
UGDH, USP1, USP21, VAMP3, VAT1, VCAN, VCP, VIM, WARS1, WBP2, WDR1, WLS, WSB1, XRCC5, XRCC6, YARS1, YEATS2, YIPF5, YWHAE, ZNF207, ZNF816
